Eptatretus stoutii: curated Gene Ontology annotations
Source: UniProt-GOA
Evidence codes: ISS sequence or structural similarity

extracellular region (cellular component, GO:0005576)
- WNT-3 (Protein Wnt-3): located in, ISS

plasma membrane (cellular component, GO:0005886)
- SLC28A3 (Solute carrier family 28 member 3): located in, ISS
